Organism: Homo sapiens
Source: Gene Ontology annotations
Aspect: biological process
Evidence codes: IBA biological aspect of ancestor; IDA direct assay; IEA electronic annotation

Genes annotated directly (2):
- VSIR (V-set immunoregulatory receptor): involved in, IBA
- LILRB1 (leukocyte immunoglobulin like receptor B1): involved in, IDA PMID:21213105

Genes annotated directly: involved in, IEA (4):
- LGALS9 (galectin 9)
- LGALS3 (galectin 3)
- LGALS9B (galectin 9B)
- LGALS9C (galectin 9C)

Further genes annotated to more specific terms (35):
- SOCS1 (suppressor of cytokine signaling 1)
- TNFSF18 (TNF superfamily member 18)
- TNFRSF14 (TNF receptor superfamily member 14)
- HFE (homeostatic iron regulator)
- TBX21 (T-box transcription factor 21)
- CBFB (core-binding factor subunit beta)
- JAK3 (Janus kinase 3)
- RC3H2 (ring finger and CCCH-type domains 2)
- CD300A (CD300a molecule)
- RUNX3 (RUNX family transcription factor 3)
- SOCS5 (suppressor of cytokine signaling 5)
- DAPL1 (death associated protein like 1)
- ARG2 (arginase 2)
- CD69 (CD69 molecule)
- ASCL2 (achaete-scute family bHLH transcription factor 2)
- ZC3H12A (zinc finger CCCH-type containing 12A)
- SLC4A2 (solute carrier family 4 member 2)
- LOXL3 (lysyl oxidase like 3)
- LGALS1 (galectin 1)
- STAT5A (signal transducer and activator of transcription 5A)
- ANXA1 (annexin A1)
- GLI3 (GLI family zinc finger 3)
- FOXP3 (forkhead box P3)
- TWSG1 (twisted gastrulation BMP signaling modulator 1)
- RC3H1 (ring finger and CCCH-type domains 1)
- ZBTB7B (zinc finger and BTB domain containing 7B)
- SMAD7 (SMAD family member 7)
- RUNX1 (RUNX family transcription factor 1)
- TARM1 (T cell-interacting, activating receptor on myeloid cells 1)
- IHH (Indian hedgehog signaling molecule)
- XCL1 (X-C motif chemokine ligand 1)
- IL2 (interleukin 2)
- TNFSF4 (TNF superfamily member 4)
- CD274 (CD274 molecule)
- HMGB1 (high mobility group box 1)

GO term: negative regulation of alpha-beta T cell activation
Any process that stops, prevents, or reduces the frequency, rate or extent of alpha-beta T cell activation.
Identifier: GO:0046636
Synonyms: down regulation of alpha-beta T cell activation; down-regulation of alpha-beta T cell activation; downregulation of alpha-beta T cell activation; negative regulation of alpha-beta T lymphocyte activation; negative regulation of alpha-beta T-cell activation; negative regulation of alpha-beta T-lymphocyte activation
Parent terms: is a regulation of alpha-beta T cell activation; is a negative regulation of T cell activation
Regulates: negatively regulates alpha-beta T cell activation
Child terms with annotated genes: negative regulation of alpha-beta T cell differentiation (26); negative regulation of alpha-beta T cell proliferation (12); negative regulation of NK T cell activation (3); negative regulation of CD4-positive, alpha-beta T cell activation (30); negative regulation of CD8-positive, alpha-beta T cell activation (8)
